Organism: Mus musculus
Source: Mouse Genome Informatics, Mammalian Phenotype annotations of single-gene genotypes

Genes whose perturbation gives this phenotype (1):
- Tbx1 (T-box 1): Tbx1<tm1Pa>/Tbx1<tm1Pa> PMID:11242110

Phenotype: pharynx stenosis
abnormal narrowing or constriction of the passage between the mouth and the posterior nares and the larynx and esophagus
Identifier: MP:0013174
Synonyms: narrow pharynx; pharyngeal stenosis
Parent terms: is a abnormal pharynx morphology
